Organism: Homo sapiens
Source: Enrichr library BioPlex 2017
Set type: proteins that physically interact with the named protein or belong to its complex
Resource: http://bioplex.hms.harvard.edu/

Genes (73):
CHERP, CNBP, DGCR8, DKC1, E4F1, EBNA1BP2, GADD45GIP1, GPATCH11, GPATCH4, H2AC21, IPO4, KNOP1, LARP7, MECP2, MRPL1, MRPL10, MRPL11, MRPL13, MRPL15, MRPL16, MRPL17, MRPL18, MRPL19, MRPL2, MRPL22,
MRPL24, MRPL27, MRPL28, MRPL3, MRPL30, MRPL32, MRPL34, MRPL38, MRPL40, MRPL44, MRPL45, MRPL47, MRPL49, MRPL51, MRPL57, MRPL58, MRPS11, MRPS14, MRPS30, MRPS31, MRPS35, MRPS5, MRPS7, MRPS9, NAT10,
NIFK, PTCD3, PUM3, RBM19, RBM34, RBM4, RPL14, RPL19, RPL26, RPL26L1, RPL28, RPL30, RPL37A, RPL8, RPS3A, RRP8, RRS1, SART3, SF3B1, ZBTB24, ZC3H8, ZC3HAV1, ZSCAN25

Set: RPS8
